Organism: Macaca mulatta
Source: Gene Ontology annotations
Aspect: biological process
Evidence codes: IEA electronic annotation

Genes annotated directly (2):
- BDNF (brain derived neurotrophic factor): involved in, IEA
- SEMA4D (semaphorin 4D): involved in, IEA

GO term: positive regulation of collateral sprouting
Any process that activates or increases the frequency, rate or extent of collateral sprouting.
Identifier: GO:0048672
Synonyms: up regulation of collateral sprouting; up-regulation of collateral sprouting; upregulation of collateral sprouting
Parent terms: is a positive regulation of cell growth; is a positive regulation of developmental growth; is a regulation of collateral sprouting; is a positive regulation of axonogenesis
Regulates: positively regulates collateral sprouting
